# CASC5

Organism: Homo sapiens
Source: Harmonizome dataset Pathway Commons Protein-Protein Interactions
Set type: interacting protein
Association: protein-protein associations from low-throughput or high-throughput protein-protein interaction data
Measurement: association by data aggregation

cancer susceptibility candidate 5. The protein encoded by this gene is a component of the multiprotein assembly that is required for creation of kinetochore-microtubule attachments and chromosome segregation. The encoded protein functions as a scaffold for proteins that influence the spindle assembly checkpoint during the eukaryotic cell cycle and it interacts with at least five different kinetochore proteins and two checkpoint kinases. In adults, this gene is predominantly expressed in normal testes, various cancer cell lines and primary tumors from other tissues and is ubiquitously expressed in fetal tissues. This gene was originally identified as a fusion partner with the mixed-lineage leukemia (MLL) gene in t(11;15)(q23;q14). Mutations in this gene cause autosomal recessive primary microcephaly-4 (MCPH4). Alternative splicing results in multiple transcript variants encoding different isoforms. Additional splice variants have been described but their biological validity has not been confirmed. [provided by RefSeq, Jan 2013] (NCBI Entrez Gene Database, 57082)

Genes (618):
LMO7, EXOC7, IPO5, NF1, BCLAF1, SEC23A, RPLP0, RUVBL1, UBL4A, YLPM1, PPM1D, HIC2, SRSF4, SMC4, PPP2R1A, PSMD3, EHD4, ACTL6A, CNBP, VPS33A, CPSF7, HNRNPA2B1, CTNNA1, CDK9, APOA1,
ZBTB7C, NUF2, RANBP2, CHEK1, SNRPA1, PSMC2, PSMC4, NUCLEOLIN, EEF1A1, GTF3C2, H1-2, HSP90AB1, CDKN2AIP, DDX6, ZMYM4, H2AC4, SMARCE1, PLEC, DYNC1LI2, PSMC1, BZW1, PSMC6, TUBB4B, TPX2, ERAL1,
GPS2, PKN2, IGF2BP2, ELF2, INTS1, PHKA2, PRCC, BICD2, DNAJA1, GANAB, VPS36, CBX3, ILF3, PFKM, RAD17, DSP, DRG1, HSPA6, SMN2, CCT7, CLASP1, EHMT1, TRAP1, CHD1L, TOPAZ1,
SFPQ, PRKDC, TACC3, SRP68, EIF4G2, INTS8, ARID1A, HP, CEP350, MYH9, DOCK5, NDC80, DDX19A, IGF2BP1, PLK1, BUB3, CDC20, SREK1, SF3A3, ILF2, ARCN1, PCM1, EFTUD2, RFC5, EPS8L2,
CHD8, RNF32-DT, TF, ANAPC7, EIF2B4, BRD2, CDK1, BRD8, THAP11, SPEN, WDR33, AKAP8, NCAPD2, SUMO1, HSP90B1, RNF17, TIAL1, IPO7, RPL13, YWHAE, UBR5, BRD4, PARVA, TRIP13, SNRNP200,
AURKB, DDX47, GMPS, SMARCB1, ZWINT, SMARCAD1, ZNF33A, PSMD12, CUL1, EIF3I, PLRG1, NFKB2, DSN1, CNOT10, PTBP3, ACTR2, RANGAP1, NUMA1, AHNAK, HSPA12A, HSPA5, DEPDC7, PRKCSH, CKAP5, PTBP1,
DDX3X, UBE2O, CHERP, ULK2, MIS12, YEATS4, RFC4, MARK2, COPG2, DDX39B, SUPT16H, NCAPH, SNRNP70, RFC2, EIF4A2, BUB1B, ITPK1, DYNC1LI1, KIF2C, MAP2K4, KIF11, SRP54, CCNB1, GNL3, HSF2,
VPS33B, SNW1, MYO15B, RIF1, DDB1, ORC3, YBX1, UBA5, RAD18, VPS51, IQGAP3, CSE1L, RFC3, BEGAIN, AFG2A, RCN1, PNN, ELP1, PICALM, NUP93, SCRIB, RBBP5, RTL9, MAD2L1, GNAS,
NSUN5, SUGT1, MOV10, PPP1R3A, NIPBL, RUVBL2, AP1B1, ACTR1A, PARVB, FGB, SGF29, SCAF8, SRSF1, PCBP1, ERCC6L, MYBBP1A, EPS15L1, PABPC1, CNOT12, MDN1, MTREX, ADNP, CAPG, CDC5L, EIF3G,
DDX41, PPFIA1, TRUB1, OGT, LMNA, XPO5, ABCF1, PFKP, HSPB1, ORC2, USO1, CAPZA1, MAGEE2, H3-4, KPNA2, PDLIM7, SNAPIN, POLR1C, SCML2, TUBGCP4, THRAP3, EPS15, CNOT1, TPM2, BRD7,
MSH6, COPB2, UCHL5, KIFC3, FEN1, RPS6KA4, ZC3HC1, DCTN2, UPF1, HDLBP, KRI1, CPSF2, DIAPH1, TARDBP, SEH1L, RING1, CDC16, AKAP8L, PPP1CA, GATAD2A, ANXA11, RCOR1, PTBP2, GULP1, SOX2,
CCT4, TMPO, TRRAP, SUMO2, MAP2K7, H4C6, ANAPC4, CLINT1, PSMD2, HNRNPF, EXOSC10, DDX39A, HMMR, ARGLU1, CBX6, SPTBN1, TNPO1, HIRA, MRE11, ALYREF, UBC, RAVER1, BRWD1, IPO9, TWF1,
TCP1, ESF1, SMARCC2, STAG2, EDC4, MED12L, COPS5, ONECUT1, POLR3D, UNC45A, GSDME, SCYL2, KANSL1, ELP4, NOA1, PSMD11, PELO, TUBG1, GEMIN6, SART1, HDAC2, TRMT1L, ANXA7, DYNC1H1, RTCB,
LAS1L, LRWD1, PIGR, MTA2, EIF4A1, SMARCD1, PAK4, EIF2S3, SMC2, H2BC3, CALU, COPB1, HNRNPH1, WRNIP1, ELAVL1, SEPTIN9, USP10, DMAP1, ANLN, SMARCA5, ERCC1, SPTAN1, HBS1L, CCT8, MPP2,
PCNT, CNOT3, SENP3, EPPK1, DACT1, TMOD3, LRRC40, NUP107, SHROOM3, HSF1, ARHGEF2, PSTPIP2, CETN3, KIF21A, TUBA1C, CCT2, NUDT21, HELLS, USP39, CDC73, RBM45, NRF1, ZNF33B, CCT6A, KIFC1,
COPA, RPS6KB2, TLN1, SERPINA1, TUBA4A, CDC26, DIDO1, NUP155, NACC1, U2AF1, MED12, CCNB2, NBN, TUBB, SETX, EXOC2, BUB1, SSB, RPS13, RAD50, DNMT1, TANC2, PSMC3, NPM1, NIBAN2,
UBN1, SF3B2, GTPBP1, RFX5, TUBGCP3, MTA3, HAUS7, GTF2I, CDC23, GAPDH, RNF130, CSTF3, KIF20B, SMARCC1, UMPS, GNB3, HLTF, MATR3, ANAPC1, UBE2M, PRPF8, UBE2S, TRIM21, PHC2, SIN3A,
HIP1R, MAD1L1, CDC27, DDX5, EIF5B, MELK, IQGAP1, MYPN, MVP, H1-4, XRN2, ESPL1, SNRPD3, PRPF3, RXRB, NPR1, GCN1, U2AF2, HDAC1, CTNND1, RBM39, SFI1, PSMC5, TUBGCP2, TRIM29,
PHGDH, SF3A1, GTF3C5, GOLGB1, ANAPC2, PCBP2, ETF1, CARD10, TLN2, RALY, RPL22, EDEM3, RBM17, CPSF3, KPNB1, MACF1, EWSR1, FANCD2, ERCC6L2, STK24, BID, SNRPE, ROCK2, NRG1, DTYMK,
BAZ1A, ARFIP1, ARHGEF1, RFX1, DOCK8, SMCHD1, PIBF1, RBBP7, NCOR1, FANCI, EIF3B, SNRPD1, EHD1, NCOR2, GEMIN4, NSF, UPF2, SF3A2, TAF15, CALCOCO1, NAT10, EIF2D, EPB41L3, INTS6, NUDC,
CCT3, ODF2L, LIMS1, NELFB, UBE2N, MSH2, SPC24, RNF2, HNF4A, CHAF1A, HSPA8, LENG9, LRRC1, BTAF1, BCAS2, VIM, WDR18, NONO, CWC15, TRIM28, SHC1, RBMX, SNX2, THAP1, FUS,
SEC24C, DNM2, TSG101, PARP1, PPP1CC, KIF4A, SNRNP40, TNFAIP2, PMF1, USP24, SNAPC4, U2SURP, SRSF7, RPL24, STAB1, SSUH2, MED4, LTV1, PRPF6, PUM1, TPR, CEP135, HNRNPK, ANAPC10, ANAPC13,
NSL1, OXSR1, DDX17, FERMT1, ANAPC5, SPC25, DNM1L, SMC1A, ENAH, RACGAP1, COPG1, ANAPC16, POLR3E, SF3B3, CCN1, PRP4K, KHDRBS1, PSMD1, CCT5, DDX42, ECT2, KDM1A, AHDC1, IGF2BP3, ACTB,
HNRNPC, HSP90AA1, CENPO, SNRPA, EIF4A3, ZNF638, SMC3, EXOC4, TAF5L, RBM4, FAF1, PRPF19, HNRNPM, STAT3, INTS3, HNRNPU, SYMPK, BPTF, TBL1XR1, FGA, SRRM1, PSMD13, MED16, HSPD1, DCAF12L2,
ABCF3, ETV6, RPL31, H1-10, SNX12, RBBP4, RBM7, SRP72, SF3B1, HUWE1, EXOC5, DDX19B, POLD1, TTK, SNAP29, MAP7, FASN, FHOD1

Link: http://www.ncbi.nlm.nih.gov/gene/57082
